Hyperthermia induced defects
Homo sapiens, Enrichr library Rare Diseases GeneRIF Gene Lists

Set type: genes associated with a disease
Resource: https://www.ncbi.nlm.nih.gov/gene/about-generif

Genes (9):
- BAG3 (BAG cochaperone 3)
- CHEK2 (checkpoint kinase 2)
- CRLF1 (cytokine receptor like factor 1)
- GTF2E2 (general transcription factor IIE subunit 2)
- HCN2 (hyperpolarization activated cyclic nucleotide gated potassium and sodium channel 2)
- HSPB8 (heat shock protein family B (small) member 8)
- RELA (RELA proto-oncogene, NF-kB subunit)
- RYR1 (ryanodine receptor 1)
- SCN1A (sodium voltage-gated channel alpha subunit 1)
